Organism: Homo sapiens
Source: Alliance of Genome Resources disease annotations
Evidence codes: IAGP association of genotype and phenotype

Associated genes (1):
- NF1 (neurofibromin 1): implicated, IAGP

Disease: Watson syndrome
A RASopathy characterized by pulmonic stenosis, cafe-au-lait macules, decreased intellectual ability, and short stature that has material basis in heterozygous mutation in the NF1 gene on chromosome 17q11.2.
Identifier: DOID:0070483
Synonyms: cafe-au-lait macules with pulmonary stenosis; cafe-au-lait spots with pulmonic stenosis; WTSN
Parent terms: is a autosomal dominant disease; is a RASopathy; is a pulmonary valve stenosis; is a Cafe-au-Lait Spots; is a Dwarfism
